# absent incisors

Organism: Mus musculus (genes given as human orthologs)
Source: Harmonizome dataset MPO Gene-Phenotype Associations
Set type: phenotype
Association: gene-phenotype associations from phenotyping studies of knockout mice
Measurement: association by various assays depending on phenotype

Genes (21):
- PAX9 (paired box 9)
- MSX1 (msh homeobox 1)
- NFIC (nuclear factor I C)
- INHBA (inhibin subunit beta A)
- GLI2 (GLI family zinc finger 2)
- DISP1 (dispatched RND transporter family member 1)
- CDON (cell adhesion associated, oncogene regulated)
- EDA (ectodysplasin A)
- SATB2 (SATB homeobox 2)
- PC (pyruvate carboxylase)
- OSTM1 (osteoclastogenesis associated transmembrane protein 1)
- CSF1 (colony stimulating factor 1)
- VEGFA (vascular endothelial growth factor A)
- SRC (SRC proto-oncogene, non-receptor tyrosine kinase)
- EDAR (ectodysplasin A receptor)
- TRAF6 (TNF receptor associated factor 6)
- ACVR2A (activin A receptor type 2A)
- LEF1 (lymphoid enhancer binding factor 1)
- BMP7 (bone morphogenetic protein 7)
- FUZ (fuzzy planar cell polarity protein)
- FST (follistatin)

Link: http://www.informatics.jax.org/searches/Phat.cgi?id=MP:0000125
